Mycoplasmoides gallisepticum str. R(low): curated Gene Ontology annotations
Source: UniProt-GOA
Evidence codes: EXP inferred from experiment; ISS sequence or structural similarity

glycerol kinase activity (molecular function, GO:0004370)
- glpK (Glycerol kinase): enables, ISS

glycine-tRNA ligase activity (molecular function, GO:0004820)
- glyQS (Glycine--tRNA ligase): enables, ISS

phosphopyruvate hydratase activity (molecular function, GO:0004634)
- eno (Enolase): enables, EXP PMID:21664449

protein dimerization activity (molecular function, GO:0046983)
- glyQS: enables, ISS

cell surface (cellular component, GO:0009986)
- eno: located in, EXP PMID:21664449
- mgc2 (Cytadhesin-related protein P32): located in, EXP PMID:9632619

plasma membrane (cellular component, GO:0005886)
- eno: located in, EXP PMID:21664449

glycerol metabolic process (biological process, GO:0006071)
- glpK: involved in, ISS
